Organism: Mus musculus
Source: miEAA, miRTarBase mature

microRNAs (1):
mmu-miR-181a-5p

microRNA set: Nell2
